GO0007405 neuroblast proliferation
Mus musculus, miEAA, miRWalk GO mature

microRNAs (11):
mmu-miR-136-5p, mmu-miR-15a-5p, mmu-miR-17-5p, mmu-miR-181a-5p, mmu-miR-184-3p, mmu-miR-206-3p, mmu-miR-301b-3p, mmu-miR-324-3p, mmu-miR-425-5p, mmu-miR-541-5p, mmu-miR-7b-5p
